# positive regulation of locomotion

Organism: Drosophila melanogaster
Source: Gene Ontology annotations
Aspect: biological process
Evidence codes: IEA electronic annotation; IMP mutant phenotype

Any process that activates or increases the frequency, rate or extent of locomotion of a cell or organism.

Genes annotated directly (4):
- mir-2b-1 (mir-2b-1 stem loop): involved in, IMP PMID:38869942
- mir-969 (mir-969 stem loop): involved in, IMP PMID:32397794
- Ten-a (Tenascin accessory): involved in, IMP PMID:22426000; IEA
- Ten-m (Tenascin major): involved in, IMP PMID:22426000; IEA

Further genes annotated to more specific terms (64):
- Rme-8 (Receptor mediated endocytosis 8)
- Uev1A (Ubiquitin-conjugating enzyme variant 1A)
- vn (vein)
- Dscam1 (Down syndrome cell adhesion molecule 1)
- Sema1b (Semaphorin 1b)
- Hrs (Hepatocyte growth factor regulated tyrosine kinase substrate)
- Egfr (Epidermal growth factor receptor)
- Bug22 (Basal body up regulated gene 22)
- Krn (Keren)
- puc (puckered)
- htl (heartless)
- robo1 (roundabout 1)
- hep (hemipterous)
- tai (taiman)
- sqh (spaghetti squash)
- fra (frazzled)
- Catsup (Catecholamines up)
- kis (kismet)
- Pvf2 (PDGF- and VEGF-related factor 2)
- spi (spitz)
- InR (Insulin-like receptor)
- chic (chickadee)
- Akt (Akt kinase)
- Sema5c (Semaphorin 5c)
- Sema2a (Semaphorin 2a)
- zip (zipper)
- bsk (basket)
- Hr51 (Hormone receptor 51)
- Ama (Amalgam)
- Pvf3 (PDGF- and VEGF-related factor 3)
- Pi3K92E (Phosphatidylinositol 3-kinase 92E)
- grk (gurken)
- mbc (myoblast city)
- slbo (slow border cells)
- CG33111 (uncharacterized protein)
- sl (small wing)
- Sema1a (Semaphorin 1a)
- Tie (Tie-like receptor tyrosine kinase)
- Cbl (Cbl proto-oncogene)
- slmb (supernumerary limbs)
- vir (virilizer)
- Sema2b (Semaphorin 2b)
- sli (slit)
- ena (enabled)
- par-1 (par-1)
- Fhos (Formin homology 2 domain containing)
- robo2 (roundabout 2)
- Rac1 (Rac1)
- chico (chico)
- shg (shotgun)
- kuz (kuzbanian)
- Gli (Gliotactin)
- Orc3 (Origin recognition complex subunit 3)
- kay (kayak)
- Diap1 (Death-associated inhibitor of apoptosis 1)
- ttk (tramtrack)
- egr (eiger)
- Pvf1 (PDGF- and VEGF-related factor 1)
- Pvr (PDGF- and VEGF-receptor related)
- aop (anterior open)
- spri (sprint)
- Hrb27C (Heterogeneous nuclear ribonucleoprotein at 27C)
- unc-5 (unc-5)
- ths (thisbe)

Identifier: GO:0040017
Synonyms: up regulation of locomotion; up-regulation of locomotion; upregulation of locomotion
Parent terms: is a regulation of locomotion; is a positive regulation of biological process
Regulates: positively regulates locomotion
Child terms with annotated genes: positive regulation of chemotaxis (3); positive regulation of cell motility (62)
